Set: PASD1
Species: Homo sapiens
Database: Harmonizome dataset Pathway Commons Protein-Protein Interactions
Description: PAS domain containing 1. This gene encodes a protein that is thought to function as a transcription factor. The protein is a cancer-associated antigen that can stimulate autologous T-cell responses, and it is therefore considered to be a potential immunotherapeutic target for the treatment of various hematopoietic malignancies, including diffuse large B-cell lymphoma. [provided by RefSeq, May 2010] (NCBI Entrez Gene Database, 139135)
Link: http://www.ncbi.nlm.nih.gov/gene/139135
Set type: interacting protein
Association: protein-protein associations from low-throughput or high-throughput protein-protein interaction data
Measurement: association by data aggregation

Genes (2):
APP, SUMO2
